TRIM39
Homo sapiens, Harmonizome dataset Pathway Commons Protein-Protein Interactions

tripartite motif containing 39. The protein encoded by this gene is a member of the tripartite motif (TRIM) family. The TRIM motif includes three zinc-binding domains, a RING, a B-box type 1 and a B-box type 2, and a coiled-coil region. The function of this protein has not been identified. This gene lies within the major histocompatibility complex class I region on chromosome 6. Alternate splicing results in two transcript variants encoding different isoforms. [provided by RefSeq, Jul 2008] (NCBI Entrez Gene Database, 56658)

Link: http://www.ncbi.nlm.nih.gov/gene/56658
Set type: interacting protein
Association: protein-protein associations from low-throughput or high-throughput protein-protein interaction data
Measurement: association by data aggregation

Genes (48):
FYN, TRIM8, HINFP, DCUN1D1, USP39, USP5, CRK, ABL1, UBE2L3, NCK1, OTUB2, UBTD1, CBX5, UBE2N, MNAT1, MOAP1, UBE2V1, UBE2D2, UBE2D4, UBE2D3, UBE2E2, TRIM17, CDKN1A, UBE2K, DCX,
UBE2W, PRPF3, PSMD9, TRIM21, KDM1A, NRF1, WDFY3, GRB2, APP, USP2, UBE2E3, TP53, UBC, UBE2D1, RNF166, OTUD6A, PRKG1, UBE2E1, CBX3, POLI, PLCD4, PDLIM5, CBX1
